GO term: long-chain fatty-acyl-CoA metabolic process
Species: Macaca mulatta
Database: Gene Ontology annotations
Description: The chemical reactions and pathways involving long-chain fatty-acyl-CoAs, any derivative of coenzyme A in which the sulfhydryl group is in a thioester linkage with a long-chain fatty-acyl group. A long-chain fatty acid has an aliphatic tail containing 13 to 22 carbons.
Identifier: GO:0035336
Synonyms: long-chain fatty acyl CoA metabolic process; long-chain fatty acyl-CoA metabolism
Parent terms: is a fatty-acyl-CoA metabolic process
Child terms with annotated genes: long-chain fatty-acyl-CoA biosynthetic process (12); long-chain fatty-acyl-CoA catabolic process (1)
Aspect: biological process
Evidence codes: IBA biological aspect of ancestor; IEA electronic annotation

Genes annotated directly (7):
- ACSL3 (acyl-CoA synthetase long chain family member 3): involved in, IBA
- ACSL4 (acyl-CoA synthetase long chain family member 4): involved in, IBA
- DGAT1 (diacylglycerol O-acyltransferase 1): involved in, IEA
- DGAT2 (diacylglycerol O-acyltransferase 2): involved in, IEA
- FAR1 (fatty acyl-CoA reductase 1): involved in, IBA; IEA
- FAR2 (fatty acyl-CoA reductase 2): involved in, IBA; IEA
- THEM4 (thioesterase superfamily member 4): involved in, IBA; IEA

Further genes annotated to more specific terms (11):
ACOT7, MED8, ACSL6, ACSL1, ELOVL4, ELOVL1, ACSL5, ELOVL3, ELOVL5, ELOVL6, ELOVL7
